GO term: branched-chain-amino-acid:2-oxoglutarate transaminase activity
Species: Aspergillus nidulans FGSC A4
Database: Gene Ontology annotations
Description: Catalysis of the reaction: a branched-chain amino acid (L-leucine, L-isoleucine and L-valine) + 2-oxoglutarate = L-glutamate + a 2-oxocarboxylate derived from the branched-chain amino acid.
Identifier: GO:0004084
Synonyms: branched-chain amino acid aminotransferase activity; branched-chain-amino-acid transaminase activity
Parent terms: is a amino acid transaminase activity
Child terms with annotated genes: L-leucine:2-oxoglutarate transaminase activity (3); L-valine:2-oxoglutarate transaminase activity (3); L-isoleucine:2-oxoglutarate transaminase activity (3)
Aspect: molecular function
Evidence codes: IBA biological aspect of ancestor; IEA electronic annotation; ISA sequence alignment

Genes annotated directly (6):
- ANIA_04323 (branched-chain amino acid aminotransferase, cytosolic): enables, IEA
- ANIA_07876 (branched-chain amino acid aminotransferase): enables, IBA; IEA
- ANIA_00385 (branched-chain amino acid aminotransferase): enables, IBA; IEA; ISA PMID:20081005
- ANIA_08511 (uncharacterized protein): enables, IBA; IEA
- ANIA_07878 (uncharacterized protein): enables, IEA
- ANIA_05957 (branched-chain amino acid aminotransferase, cytosolic): enables, IEA; ISA PMID:20081005
